Relations of Homo sapiens HAND2 in curated interaction databases, through Pathway Commons

HAND2 interacts with AGO2 (BioGRID) [PMID 32155348]; CENPB (BioGRID/HPRD) [PMID 11812799]; COPS5 (BioGRID/HPRD) [PMID 11812799]; DDX39A (BioGRID) [PMID 32393512]; DNMT3L (BioGRID) [PMID 24952347]; EP300 (BioGRID/HPRD) [PMID 11994297]; FAM90A1 (IntAct/BioGRID) [PMID 32296183]; GATA4 (BioGRID/HPRD) [PMID 11994297]; HAND1 (HPRD) [PMID 11812799]; HEY2 (HPRD) [PMID 10924525]; HEYL (HPRD) [PMID 10924525]; HOXD13 (BioGRID) [PMID 20386744]; KANK2 (IntAct/BioGRID) [PMID 32296183]; MYCN (BioGRID) [PMID 35013218]; NPM1 (BioGRID/HPRD) [PMID 11812799]; OPTN (IntAct) [PMID 32814053]; PHOX2A (BioGRID/HPRD) [PMID 14506227]; PINK1 (BioGRID) [PMID 31300519]; PPP2R5D (BioGRID/HPRD) [PMID 14636580]; PRKACA (BioGRID/HPRD) [PMID 14636580]; PRKCA (BioGRID/HPRD) [PMID 14636580]; RAD21 (IntAct/BioGRID) [PMID 30021884, 31010829]; RARA (BioGRID) [PMID 11812799]; RIPPLY1 (IntAct/BioGRID) [PMID 32296183]; SMC1A (BioGRID) [PMID 31010829].
HAND2 interacts with SMC3 (BioGRID) [PMID 31010829]; SPANXN3 (IntAct/BioGRID) [PMID 32296183]; STAG1 (BioGRID) [PMID 31010829]; STAG2 (BioGRID) [PMID 31010829]; TCF12 (IntAct/BioGRID) [PMID 32296183, 33961781]; TCF3 (BioGRID/HPRD) [PMID 11812799, 33961781]; TCF4 (IntAct/BioGRID) [PMID 25416956, 33961781]; USP20 (BioGRID) [PMID 32296183].